Set: leucine metabolic process
Species: Danio rerio
Database: FishEnrichr library Phenotype GeneRIF Predicted zscore
Set type: genes predicted for the term from their co-expression with genes already linked to it

Genes (69):
- abrab (actin binding Rho activating protein b)
- tie1 (tyrosine kinase with immunoglobulin-like and EGF-like domains 1)
- tgfb2 (transforming growth factor, beta 2)
- myo18ab (myosin XVIIIA b)
- ntrk3a (neurotrophic tyrosine kinase, receptor, type 3a)
- csrp1a (cysteine and glycine rich protein 1a)
- pdgfrb (platelet-derived growth factor receptor, beta polypeptide)
- lama5 (laminin subunit alpha 5)
- sptan1 (spectrin alpha, non-erythrocytic 1)
- stat3 (signal transducer and activator of transcription 3 (acute-phase response factor))
- erbb2 (erb-b2 receptor tyrosine kinase 2)
- plxnb2a.1 (plexin b2a, tandem duplicate 1)
- amotl2a (angiomotin like 2a)
- zbtb4 (zinc finger and BTB domain containing 4)
- wnt5b (wingless-type MMTV integration site family, member 5b)
- onecut1 (one cut homeobox 1)
- fgfr1a (fibroblast growth factor receptor 1a)
- il6st (interleukin 6 cytokine family signal transduce)
- gata4 (GATA binding protein 4)
- tgfb1a (transforming growth factor, beta 1a)
- vclb (vinculin b)
- rock2a (rho-associated, coiled-coil containing protein kinase 2a)
- cdh5 (cadherin 5)
- kdrl (kinase insert domain receptor like)
- mmp15a (matrix metallopeptidase 15a)
- trpv4 (transient receptor potential cation channel, subfamily V, member 4)
- pcdh17 (protocadherin 17)
- notch1b (notch receptor 1b)
- sox9a (SRY-box transcription factor 9a)
- tet1 (tet methylcytosine dioxygenase 1)
- dock1 (dedicator of cytokinesis 1)
- jag1b (jagged canonical Notch ligand 1b)
- kdr (kinase insert domain receptor (a type III receptor tyrosine kinase))
- flncb (filamin C, gamma b (actin binding protein 280))
- fbn3 (fibrillin 3)
- ptch2 (patched 2)
- runx2a (RUNX family transcription factor 2a)
- hmcn2 (hemicentin 2)
- itga5 (integrin subunit alpha 5)
- ror2 (receptor tyrosine kinase-like orphan receptor 2)
- ntn2 (netrin 2)
- disp1 (dispatched RND transporter family member 1)
- scrib (scribble planar cell polarity protein)
- fgfr2 (fibroblast growth factor receptor 2)
- zdhhc16a (zDHHC palmitoyltransferase 16a)
- frem1b (Fras1 related extracellular matrix 1b)
- sox5 (SRY-box transcription factor 5)
- clcn2b (chloride voltage-gated channel 2b)
- itga8 (integrin subunit alpha 8)
- kank2 (KN motif and ankyrin repeat domains 2)
- col12a1b (collagen, type XII, alpha 1b)
- myh10 (myosin, heavy chain 10, non-muscle)
- ppp2r3a (protein phosphatase 2, regulatory subunit B'', alpha)
- ldb2a (LIM domain binding 2a)
- itgav (integrin subunit alpha V)
- agtpbp1 (ATP/GTP binding carboxypeptidase 1)
- kdm6ba (lysine demethylase 6Ba)
- wwtr1 (WW domain containing transcription regulator 1)
- mmp15b (matrix metallopeptidase 15b)
- macf1a (microtubule actin crosslinking factor 1a)
- ltbp3 (latent transforming growth factor beta binding protein 3)
- mxtx2 (mix-type homeobox gene 2)
- epas1b (endothelial PAS domain protein 1b)
- lrp5 (low density lipoprotein receptor-related protein 5)
- pdgfra (platelet-derived growth factor receptor, alpha polypeptide)
- heg1 (heart development protein with EGF like domains 1)
- prdm5 (PR domain containing 5)
- ephb4b (eph receptor B4b)
- ephb4a (eph receptor B4a)
